UBC13-MMS2 complex
Homo sapiens, Gene Ontology annotations

A heterodimeric ubiquitin conjugating enzyme complex that catalyzes assembly of K63-linked polyubiquitin chains. In Saccharomyces cerevisiae, the complex comprises Ubc13p and Mms2p; in human it comprises UBE2N and UBE2V1/UBE2V2; and in plants UBC35/UBC36 and UEV1A/UEV1B/UEV1C/UEV1D-4.

Identifier: GO:0031372
Synonyms: BEN-UEV1A complex
Parent terms: is a ubiquitin conjugating enzyme complex
Aspect: cellular component
Evidence codes: IDA direct assay; IEA electronic annotation; IPI physical interaction

Genes annotated directly (3):
- UBE2V1 (ubiquitin conjugating enzyme E2 V1): part of, IPI PMID:11057907; IDA PMID:16307917; IEA
- UBE2N (ubiquitin conjugating enzyme E2 N): part of, IPI PMID:11057907; IPI PMID:11473255; IDA PMID:16129784; IDA PMID:16307917
- UBE2V2 (ubiquitin conjugating enzyme E2 V2): part of, IPI PMID:11473255; IDA PMID:16129784; IEA
